Organism: Saccharomyces cerevisiae S288C
Source: Alliance of Genome Resources disease annotations
Evidence codes: IEA electronic annotation; ISS sequence or structural similarity

Associated genes (1):
- TSC10 (3-dehydrosphinganine reductase): implicated, ISS based on KDSR (Hsa) PMID:28575652 | implicated via orthology, IEA based on KDSR (Hsa)

Disease: erythrokeratodermia variabilis et progressiva 4
An erythrokeratodermia variabilis that is characterized by severe lesions of thick scaly skin on the face and genitals, as well as thickened, red, and scaly skin on the hands and feet and that has material basis in compound heterozygous mutation in the KDSR gene on chromosome 18q21.
Identifier: DOID:0080250
Synonyms: EKVP4
Parent terms: is a erythrokeratodermia variabilis; is a autosomal recessive disease
